Organism: Candida parapsilosis CDC317
Source: Gene Ontology annotations
Aspect: molecular function
Evidence codes: IEA electronic annotation

Genes annotated directly (2):
- MGE1 (Mge1p): enables, IEA
- SNL1 (Snl1p): enables, IEA

Further genes annotated to more specific terms (5):
CPAR2_304140, CPAR2_602430, CPAR2_206000, YDJ1, ZUO1

GO term: protein-folding chaperone binding
Binding to a chaperone protein, a class of proteins that bind to nascent or unfolded polypeptides and ensure correct folding or transport.
Identifier: GO:0051087
Synonyms: chaperone protein binding
Parent terms: is a protein binding
Child terms with annotated genes: Hsp70 protein binding (5)
